microRNA set: intracellular pH reduction
Species: Homo sapiens
Database: miEAA, miRPathDB GO Biological process mature

microRNAs (10):
- hsa-miR-130a-3p
- hsa-miR-130b-3p
- hsa-miR-200b-3p
- hsa-miR-200c-3p
- hsa-miR-301a-3p
- hsa-miR-301b-3p
- hsa-miR-3666
- hsa-miR-429
- hsa-miR-4295
- hsa-miR-454-3p
